Relations of Homo sapiens TBXT in curated interaction databases, through Pathway Commons

TBXT interacts with ARID1A (IntAct/BioGRID) [PMID 35140242]; ARID1B (IntAct/BioGRID) [PMID 35140242]; ARID3A (IntAct/BioGRID) [PMID 35140242]; ARID4B (IntAct/BioGRID) [PMID 35140242]; ATN1 (IntAct/BioGRID) [PMID 35140242]; ATXN1 (IntAct/BioGRID) [PMID 35140242]; ATXN1L (IntAct/BioGRID) [PMID 35140242]; BCL7A (IntAct/BioGRID) [PMID 35140242]; BCL7B (IntAct/BioGRID) [PMID 35140242]; BCL7C (IntAct/BioGRID) [PMID 35140242]; BCL9 (IntAct/BioGRID) [PMID 35140242]; BCOR (IntAct/BioGRID) [PMID 35140242]; BRMS1L (IntAct/BioGRID) [PMID 35140242]; CAD (IntAct/BioGRID) [PMID 35140242]; CCAR1 (IntAct/BioGRID) [PMID 35140242]; CHD7 (IntAct/BioGRID) [PMID 35140242]; CIC (IntAct/BioGRID) [PMID 35140242]; CREBBP (IntAct/BioGRID) [PMID 35140242]; CUX1 (IntAct/BioGRID) [PMID 35140242]; CXCL11 (IntAct) [PMID 33179750]; DCAF7 (IntAct/BioGRID) [PMID 35140242]; DOT1L (IntAct/BioGRID) [PMID 35140242]; DPF1 (IntAct/BioGRID) [PMID 35140242]; DPF2 (IntAct/BioGRID) [PMID 35140242]; EHMT2 (IntAct/BioGRID) [PMID 35140242].
TBXT interacts with EP300 (IntAct/BioGRID) [PMID 35140242]; FBRS (IntAct/BioGRID) [PMID 35140242]; FBRSL1 (IntAct/BioGRID) [PMID 35140242]; FOXC1 (IntAct/BioGRID) [PMID 35140242]; FOXP1 (IntAct/BioGRID) [PMID 35140242]; GPS2 (IntAct/BioGRID) [PMID 35140242]; GSE1 (IntAct/BioGRID) [PMID 35140242]; HDAC3 (IntAct/BioGRID) [PMID 35140242]; HIVEP1 (IntAct/BioGRID) [PMID 35140242]; HMG20A (IntAct/BioGRID) [PMID 35140242]; HMG20B (IntAct/BioGRID) [PMID 35140242]; HOMEZ (IntAct/BioGRID) [PMID 35140242]; IFNA16 (IntAct) [PMID 33179750]; IFNA17 (IntAct) [PMID 33179750]; IFNA21 (IntAct) [PMID 33179750]; IFNA7 (IntAct) [PMID 33179750]; IL37 (IntAct) [PMID 33179750]; ING1 (IntAct/BioGRID) [PMID 35140242]; ING2 (IntAct/BioGRID) [PMID 35140242]; IRF2BP2 (IntAct/BioGRID) [PMID 35140242]; KDM1A (IntAct/BioGRID) [PMID 35140242]; KDM2B (IntAct/BioGRID) [PMID 35140242]; KDM6A (IntAct/BioGRID) [PMID 35140242]; KMT2C (IntAct/BioGRID) [PMID 35140242]; KMT2D (IntAct/BioGRID) [PMID 35140242].
TBXT interacts with LDB1 (IntAct/BioGRID) [PMID 35140242]; LGALS3BP (IntAct/BioGRID) [PMID 35140242]; MAML1 (IntAct/BioGRID) [PMID 35140242]; MED8 (IntAct/BioGRID) [PMID 35140242]; MIDEAS (IntAct/BioGRID) [PMID 35140242]; MIXL1 (IntAct) [PMID 22164283]; MNX1 (IntAct/BioGRID) [PMID 35140242]; MORC4 (IntAct/BioGRID) [PMID 35140242]; NCOA2 (IntAct/BioGRID) [PMID 35140242]; NCOA3 (IntAct/BioGRID) [PMID 35140242]; NCOA6 (IntAct/BioGRID) [PMID 35140242]; NCOR1 (IntAct/BioGRID) [PMID 35140242]; NCOR2 (IntAct/BioGRID) [PMID 35140242]; NFIA (IntAct/BioGRID) [PMID 35140242]; NFIB (IntAct/BioGRID) [PMID 35140242]; NFIC (IntAct/BioGRID) [PMID 35140242]; NIPBL (IntAct/BioGRID) [PMID 35140242]; NR1I3 (BIND) [PMID 15604093]; NR2C1 (IntAct/BioGRID) [PMID 35140242]; PAGR1 (IntAct/BioGRID) [PMID 35140242]; PAX5 (BioGRID) [PMID 35140242]; PAXIP1 (IntAct/BioGRID) [PMID 35140242]; PCGF1 (IntAct/BioGRID) [PMID 35140242]; POGZ (IntAct/BioGRID) [PMID 35140242]; PRR12 (IntAct/BioGRID) [PMID 35140242].
TBXT interacts with QSER1 (IntAct/BioGRID) [PMID 35140242]; RBBP5 (IntAct/BioGRID) [PMID 35140242]; RCOR1 (IntAct/BioGRID) [PMID 35140242]; RCOR3 (IntAct/BioGRID) [PMID 35140242]; RING1 (IntAct/BioGRID) [PMID 35140242]; RXRB (BIND) [PMID 15604093]; RXRG (BIND) [PMID 15604093]; RYBP (IntAct/BioGRID) [PMID 35140242]; SAP130 (IntAct/BioGRID) [PMID 35140242]; SATB1 (IntAct/BioGRID) [PMID 35140242]; SATB2 (IntAct/BioGRID) [PMID 35140242]; SINHCAF (IntAct/BioGRID) [PMID 35140242]; SIX4 (IntAct/BioGRID) [PMID 35140242]; SKP1 (IntAct/BioGRID) [PMID 35140242]; SMARCA2 (IntAct/BioGRID) [PMID 35140242]; SMARCA4 (IntAct/BioGRID) [PMID 35140242]; SMARCB1 (IntAct/BioGRID) [PMID 35140242]; SMARCC1 (IntAct/BioGRID) [PMID 35140242]; SMARCC2 (IntAct/BioGRID) [PMID 35140242]; SMARCD1 (IntAct/BioGRID) [PMID 35140242]; SMARCD2 (IntAct/BioGRID) [PMID 35140242]; SPEN (IntAct/BioGRID) [PMID 35140242]; SS18 (IntAct/BioGRID) [PMID 35140242]; SS18L1 (IntAct/BioGRID) [PMID 35140242]; SSBP2 (IntAct/BioGRID) [PMID 35140242].
TBXT interacts with SSBP3 (IntAct/BioGRID) [PMID 35140242]; SSX2 (BioGRID) [PMID 35140242]; SSX2B (BioGRID) [PMID 35140242]; TBL1X (IntAct/BioGRID) [PMID 35140242]; TBR1 (IntAct/BioGRID) [PMID 35140242]; TCF20 (IntAct/BioGRID) [PMID 35140242]; TCF7L2 (IntAct/BioGRID) [PMID 35140242]; TLE1 (IntAct/BioGRID) [PMID 35140242]; TLE3 (IntAct/BioGRID) [PMID 35140242]; TLE4 (IntAct/BioGRID) [PMID 35140242]; TLE5 (IntAct/BioGRID) [PMID 35140242]; TRIM24 (IntAct/BioGRID) [PMID 35140242]; TRPS1 (IntAct/BioGRID) [PMID 35140242]; WIZ (IntAct/BioGRID) [PMID 35140242]; XCL1 (IntAct) [PMID 33179750]; YAF2 (IntAct/BioGRID) [PMID 35140242]; YAP1 (IntAct/BioGRID) [PMID 35140242]; ZEB2 (IntAct/BioGRID) [PMID 35140242]; ZFHX4 (IntAct/BioGRID) [PMID 35140242]; ZMYM4 (IntAct/BioGRID) [PMID 35140242]; ZNF148 (IntAct/BioGRID) [PMID 35140242]; ZNF281 (IntAct/BioGRID) [PMID 35140242]; ZNF536 (IntAct/BioGRID) [PMID 35140242]; ZNF608 (IntAct/BioGRID) [PMID 35140242]; ZNF609 (IntAct/BioGRID) [PMID 35140242].
TBXT interacts with ZNF644 (IntAct/BioGRID) [PMID 35140242]; ZNF703 (IntAct/BioGRID) [PMID 35140242]; ZNF746 (IntAct/BioGRID) [PMID 35140242]; ZSCAN21 (IntAct/BioGRID) [PMID 35140242].